# regulation of post-translational protein modification

Organism: Rattus norvegicus
Source: Gene Ontology annotations
Aspect: biological process
Evidence codes: ISO sequence orthology

Any process that modulates the frequency, rate or extent of post-translational protein modification.

Genes annotated directly (2):
- Golga2 (golgin A2): acts upstream of, ISO
- Abca2 (ATP binding cassette subfamily A member 2): acts upstream of, ISO

Shown not to apply (1):
- Ppib (peptidylprolyl isomerase B): involved in, ISO

Further genes annotated to more specific terms (230):
Pdcd6, Ube2b, Nop53, Ogt, Zc3h12a, Parp10, Ctnnb1, Per2, Nxn, Flcn, Ripk2, Hamp, Cblb, Cep78, Ubxn1, Usp4, Hspa1a, Gabarap, Crtap, Rassf1, Pias3, Atg5, Sprtn, Vcp, Axin1,
Lrrk2, Wnk1, Fbxo4, Ptpn22, Chfr, Atg7, Adgrb1, Herpud1, Ubxn2a, Cep63, Huwe1, Ube3a, Fbxw7, Mir101a, Fbxo2, Hspa5, Nmi, Siah2, Rasd2, Tgfbr1, Ubqln1, Svbp, Ddx3x, Hmg20b, Pias4,
Sirt7, Tspyl5, Isg15, Cry1, Prmt3, Dcun1d3, Bag2, Spopl, Camlg, Pabpn1l, Nlrc3, Gsk3a, Tsg101, Bex1, Rnf40, Ube2v1l1, Senp2, Rnf111, Tank, N4bp1, Cdc20, Gsk3b, Epm2a, Spsb4, Wbp1l,
Cops9, Mta1, Wfs1, Cdk5, P3h1, Skp2, Kctd10, Hsp90aa1, Rnf180, Mir101-2, Arrb2, Plaa, Trim44, Stub1, Npm1, Minar1, Sae1, Angpt1, Arrb1, Septin4, Pttg1ip, Uba2, Spry2, Akt1, Fam107a,
Ube2v2, Birc7, Park7, Rassf5, Ivns1abp, Trim21, Mycbp2, Ube2l3, Hdac8, Fbxo33, Bex2, Phf23, Gps2, Paxip1, Hdac4, Psmd10, Mapk8, Sumo2, Ndfip1, Ahrr, Gnl3, Washc1, Epas1, Nsmce3, Dcun1d2,
Amer1, Hsp90ab1, Mir138-1, Sh3rf2, Mapk9, Traf7, Ip6k2, Nod2, Bag5, Foxf2, Mul1, Bcl10, Cdkn2a, Nhlrc1, Ube2n, Hif1a, Ttc36, Ticam1, Marchf7, Dnajb2, Fam170a, Tbc1d7, Mad2l2, Pias1, U2af2,
Dysf, Bex3, Prkn, Ngf, Birc3, Fscb, Hdac3, Ufl1, Gnl3l, Mtbp, Rps3, Wdr48, Cav1, Dnaja1, Bex4, Hmg20a, Birc2, Tollip, Peli1, Ubb, Ppial4d, Chp1, Cdk1, Egr1, Dcun1d5,
Tspo, Gclc, Rps3l1, Hspbp1, Fyn, Sphk1, Fanci, Pinx1, Commd1, Vps28, Rbx1, Cdk5rap3, Mtor, Prickle1, Ube2v1, Fancm, Itch, Prkcg, Capn3, Dnaja3, Tnip1, Klhl40, Peli3, Trib3, Otud4,
Pink1, Tcf25, Dcun1d1, Stk33, Sqstm1, Prkce, Cul3, Gtpbp4, Fgfr3, Dcun1d4, Inava, Tnfaip3, Daxx, Sash1, Ube2s, Laptm5, Ppia, Rwdd3, Mapk15, Mir138-2, Aimp2, Taf1, Pef1, Derl1, Hspa1b,
Xiap, Rela, Ube2d1, Arnt, Kdm1a

Identifier: GO:1901873
Synonyms: regulation of post-translational amino acid modification; regulation of post-translational modification; regulation of posttranslational amino acid modification; regulation of posttranslational modification; regulation of posttranslational protein modification; regulation of PTM
Parent terms: is a regulation of protein modification process
Regulates: regulates post-translational protein modification
Child terms with annotated genes: negative regulation of post-translational protein modification (91); positive regulation of post-translational protein modification (126); regulation of protein modification by small protein conjugation or removal (226)
